Organism: Homo sapiens
Source: ChEA3 tissue library, osteoblast
Content: genes co-expressed with the factor in samples of this tissue

Co-expressed genes (300):
ZNF639, ADGRG2, ZNF829, USP8, SGK3, ABRAXAS1, PARP11, ADAMTSL3, ITK, ZNF19, BLOC1S6, ZNF527, LILRB4, CDKL5, ZEB2, CNKSR3, TCEANC, ZNF611, TMPRSS4, FAM47E, AGO2, ZNF347, BRWD3, KCNB1, ZNF766,
ZNF268, ZNF382, PHF14, CA5B, TMC2, SLC24A1, ABO, TRIM44, ZNF660, ARPIN, IGFL4, SIAH1, REL, ZNF844, ZNF713, CCT6B, TOGARAM2, SANBR, RPAP2, FAM9C, FCRL3, ZNF791, CAPS2, NPAP1, ETFBKMT,
MYLK3, ASB4, SYNJ2BP, ZNF283, THUMPD1, TRPM3, ZFP82, GALR1, ZNF345, MACROD2, C4BPB, ZNF891, AL023806.1, PRXL2C, NUBPL, ACSM2A, GADL1, STK33, MTPAP, TBCCD1, ZDHHC15, ZNF431, STK3, KIAA2012, BDP1,
E2F3P2, PRDM7, NOPCHAP1, ZNF445, LRRC57, ZNF567, AKR1B15, CFAP107, ALOX12P2, PCBD2, MRPS17P1, FAM153B, FYB2, RP5-994D16.11, AGO1, FAM228B, CYP4A11, ZNF670-ZNF695, CCDC30, PTCHD1, OLA1P3, RGR, TPTEP1, SMAD2, RP5-1063M23.3,
VIRMA, ZBP1, IGSF6, ATXN3, UNC80, NLRC3, DCDC1, HTN1, UBE2Q2P2, ATP9B, RP11-536C10.3, RDH16, AGBL1, AL596220.1, AMER2, RP11-169L17.3, PLEKHD1, PIK3C2G, TAC4, HTN3, RABGAP1L, ZKSCAN3, CD300LD, NBPF10, RP11-719K4.7,
RP1-76C18.1, FAM135B, RP5-1000K24.2, AMD1P4, LINC02898, DUOX1, NEK5, GTF2IRD2, ZNF471, ATP10B, GRM6, FRK, CCDC122, ADGRD2, FGF13, SLFN12L, SENP7, PITPNM3, ZNF26, SLC14A2, PPP5D1P, PTPN7, RP1-274L7.4, ZNF383, NEDD4,
SACK1F, HMGN2P46, ADGRF1, ZNF546, ZNF675, EYS, RP11-720N19.1, ZNF37A, RP11-153I24.5, IQCF3, CFAP221, PPP2R5C, IYD, ACADSB, KLRD1, NPFFR1, RP11-188P8.3, MTO1, ZNF583, TPH2, ATP6V0A2, UNC13C, PDE6A, PURA, CHP2,
CYB5R4, MIPOL1, CYP2B7P, REDIC1, ARHGAP8, MCUR1, EPPIN, RP11-124L9.2, ZNF562, HCAR1, KIR3DX1, SOCS4, SRARP, ZNF568, ZNF280D, AGO3, UBE2D4, NCMAP, FAM241A, NOS1, UEVLD, HNRNPA1P54, YBX1P7, MORC4, SYT17,
ZNF480, NFX1, DNAJC19P6, RPH3A, OR52B6, RP11-307A17.2, ESRRG, HELB, FTO, POTEC, INTU, CFTR, CLPX, ACOXL, FBXO15, FCRL5, CYP4F11, GRIN2B, RP1-130L23.1, FCN1, IGKV1-33, RP11-116O11.2, LST1, HBM, FTLP6,
HLA-DQA1, RP11-526A4.1, RHD, KRT18P1, CCDC125, RP11-823P9.3, SLC28A2, CTCFL, GRHL2, TNR, TMEM182, PLIN5, KRT8P49, ZNF850, MUC5B, TBC1D32, WDPCP, METTL6, IGHVII-20-3, TMEM212, RORC, ANKRD36BP2, RP11-221H10.1, CDH18, AC008072.1,
MTCO1P4, RP11-399F4.1, RP4-717M23.2, CLEC3A, LIN28A, ZNF571, TVP23A, MAPT, RP11-398A8.1, HTRA4, MGAT4C, CYP1A2, RAB3IP, KIAA1328, SIDT1, NWD1, NCKAP1L, RP1-85D24.3, DNAH2, KPNA5, ZNF519, SHISAL2A, SPN, SP4, LY9,
ZNF483, KYNUP3, SSTR2, TNFRSF9, LRRC74B, C12orf60, NUGGC, LDHAL6CP, ZNF554, RP11-402K9.1, RP11-346C16.6, SREK1, SV2B, CYP3A5, NEGR1, SPINK9, RP11-12A20.6, SULT1B1, IFT38, PATE4, INSL6, CYP4F8, RP11-308D16.2, TMEM65, ZNF426

Transcription factor: ZBTB8A (zinc finger and BTB domain containing 8A)
